Organism: Homo sapiens
Source: RegNetwork

Targets (5):
- RPS6KA1 (ribosomal protein S6 kinase A1)
- PPARG (peroxisome proliferator activated receptor gamma)
- SIX3 (SIX homeobox 3)
- COPS5 (COP9 signalosome subunit 5)
- VHL (von Hippel-Lindau tumor suppressor)

Regulator: NR4A3 (nuclear receptor subfamily 4 group A member 3)
